Microglia-derived tumor-associated macrophage(Mg-TAM), Brain, Glioblastoma
Mus musculus, CellMarker 2.0

Papers: Single-cell profiling of myeloid cells in glioblastoma across species and disease stage reveals macrophage competition and specialization. Nature neuroscience 2021 (PMID 33782623)
Tissue: Brain
Condition: Glioblastoma

Marker genes (3):
- Cd69 (CD69 antigen): experiment (PMID 33782623)
- Tmem119 (transmembrane protein 119): experiment (PMID 33782623)
- Cd151 (CD151 antigen): experiment (PMID 33782623)
